Organism: Candida albicans SC5314
Source: Gene Ontology annotations
Aspect: biological process
Evidence codes: IBA biological aspect of ancestor

Genes annotated directly (1):
- CAALFM_CR04240CA (ribosome biosynthesis protein): involved in, IBA

Further genes annotated to more specific terms (1):
CAALFM_C604510CA

GO term: tRNA wobble cytosine modification
The process in which a cytosine at position 34 of a tRNA is post-transcriptionally modified. The wobble nucleoside of the tRNA sequence  (position 34) corresponds to the first position of the anticodon.
Identifier: GO:0002101
Parent terms: is a tRNA wobble base modification
Child terms with annotated genes: tRNA wobble base lysidine biosynthesis (1)
